# Severe myopia

Organism: Homo sapiens
Source: DisGeNET, all sources
Class: Disease or Syndrome

Score 0.3 or more (1):
- COL18A1 (collagen type XVIII alpha 1 chain)

Score 0.1 to 0.3 (61):
MYOC, ZNF644, COL2A1, RPGR, NYX, COL11A1, GRM6, LRP2, LRPAP1, P4HA2, P3H2, SLITRK6, FBN1, KCNMA1, GZF1, ZNF469, HS6ST2, ARR3, ATP6V1A, ATP6V1E1, BBS1, CACNA1F, COL9A1, COL9A2, CYP1B1,
ERBB3, BPTF, GNAT1, GNB3, LTBP2, LUM, TRPM1, MYP2, NDP, PDE6B, RHO, GRK1, SAG, SLC19A1, SMS, SYNGAP1, SLC24A1, RAB28, CRIPT, IRX5, PRDM5, ATP6V0A2, RIN2, CNGB3, CABP4,
TBC1D24, EFL1, ADAMTS10, CACNA2D4, TTC8, CLDN19, BBS12, ZDHHC24, LRIT3, GPR179, KCNMA1-AS1

Score below 0.1, mostly text-mined (122):
- IGF1 (insulin like growth factor 1)
- MYP1 (myopia 1 (X-linked))
- PAX6 (paired box 6)
- COL1A1 (collagen type I alpha 1 chain)
- HGF (hepatocyte growth factor)
- EPYC (epiphycan)
- FMOD (fibromodulin)
- PLXNA2 (plexin A2)
- TGFB1 (transforming growth factor beta 1)
- TGIF1 (TGFB induced factor homeobox 1)
- MYP3 (myopia 3 (high grade, autosomal dominant))
- PLK3 (polo like kinase 3)
- CTNND2 (catenin delta 2)
- DCN (decorin)
- EGR1 (early growth response 1)
- IL10 (interleukin 10)
- RASGRF1 (Ras protein specific guanine nucleotide releasing factor 1)
- SNTB1 (syntrophin beta 1)
- ZEB2 (zinc finger E-box binding homeobox 2)
- SCO2 (synthesis of cytochrome C oxidase 2)
- MYP10 (myopia 10)
- ACAN (aggrecan)
- FGF2 (fibroblast growth factor 2)
- FGF10 (fibroblast growth factor 10)
- MMP3 (matrix metallopeptidase 3)
- OPN1LW (opsin 1, long wave sensitive)
- RPE (ribulose-5-phosphate-3-epimerase)
- TGFB2 (transforming growth factor beta 2)
- TIMP1 (TIMP metallopeptidase inhibitor 1)
- TIMP2 (TIMP metallopeptidase inhibitor 2)
- TIMP3 (TIMP metallopeptidase inhibitor 3)
- VIPR2 (vasoactive intestinal peptide receptor 2)
- KERA (keratocan)
- OPTC (opticin)
- GJD2 (gap junction protein delta 2)
- MFRP (membrane frizzled-related protein)
- UMODL1 (uromodulin like 1)
- MYP11 (myopia 11 (high grade, autosomal dominant))
- MYP15 (myopia 15)
- ADH7 (alcohol dehydrogenase 7 (class IV), mu or sigma polypeptide)
- ADORA2A (adenosine A2a receptor)
- AMD1 (adenosylmethionine decarboxylase 1)
- AMD1P2 (adenosylmethionine decarboxylase 1 pseudogene 2)
- BMP2 (bone morphogenetic protein 2)
- CHRM1 (cholinergic receptor muscarinic 1)
- COL8A1 (collagen type VIII alpha 1 chain)
- CRYAB (crystallin alpha B)
- CRYBA4 (crystallin beta A4)
- CCN2 (cellular communication network factor 2)
- TEX28 (testis expressed 28)
- CYP19A1 (cytochrome P450 family 19 subfamily A member 1)
- ESR1 (estrogen receptor 1)
- FOS (Fos proto-oncogene, AP-1 transcription factor subunit)
- OPN1MW (opsin 1, medium wave sensitive)
- GRM8 (glutamate metabotropic receptor 8)
- HSD3B1 (hydroxy-delta-5-steroid dehydrogenase, 3 beta- and steroid delta-isomerase 1)
- IGF1R (insulin like growth factor 1 receptor)
- IGF2 (insulin like growth factor 2)
- IGFBP1 (insulin like growth factor binding protein 1)
- IGFBP3 (insulin like growth factor binding protein 3)
- IGFBP4 (insulin like growth factor binding protein 4)
- INSR (insulin receptor)
- IRS1 (insulin receptor substrate 1)
- JUN (Jun proto-oncogene, AP-1 transcription factor subunit)
- LAMA2 (laminin subunit alpha 2)
- RAB8A (RAB8A, member RAS oncogene family)
- MET (MET proto-oncogene, receptor tyrosine kinase)
- MIPEP (mitochondrial intermediate peptidase)
- MMP1 (matrix metallopeptidase 1)
- MMP2 (matrix metallopeptidase 2)
- OPA1 (OPA1 mitochondrial dynamin like GTPase)
- SERPINF1 (serpin family F member 1)
- PLOD1 (procollagen-lysine,2-oxoglutarate 5-dioxygenase 1)
- PRELP (proline and arginine rich end leucine rich repeat protein)
- PTPRR (protein tyrosine phosphatase receptor type R)
- RARB (retinoic acid receptor beta)
- RBP3 (retinol binding protein 3)
- RPL41 (ribosomal protein L41)
- RPS26 (ribosomal protein S26)
- TTR (transthyretin)
- VDR (vitamin D receptor)
- VEGFA (vascular endothelial growth factor A)
- VIP (vasoactive intestinal peptide)
- HSD17B6 (hydroxysteroid 17-beta dehydrogenase 6)
- TNKS (tankyrase)
- PROM1 (prominin 1)
- LPIN2 (lipin 2)
- SETD1A (SET domain containing 1A, histone lysine methyltransferase)
- RRH (retinal pigment epithelium-derived rhodopsin homolog)
- BLTP3B (bridge-like lipid transfer protein family member 3B)
- MYCBP2 (MYC binding protein 2)
- CPSF1 (cleavage and polyadenylation specific factor 1)
- RDH8 (retinol dehydrogenase 8)
- RBFOX1 (RNA binding fox-1 homolog 1)
- BCOR (BCL6 corepressor)
- BMP2K (BMP2 inducible kinase)
- KCNQ5 (potassium voltage-gated channel subfamily Q member 5)
- CREBZF (CREB/ATF bZIP transcription factor)
- ACD (ACD shelterin complex subunit and telomerase recruitment factor)
- GGCT (gamma-glutamylcyclotransferase)
- CCDC102B (coiled-coil domain containing 102B)
- BICC1 (BicC family RNA binding protein 1)
- ZNRF3 (zinc and ring finger 3)
- CMSS1 (cms1 ribosomal small subunit homolog)
- LOXL3 (lysyl oxidase like 3)
- CFAP418 (cilia and flagella associated protein 418)
- TMTC3 (transmembrane O-mannosyltransferase targeting cadherins 3)
- PRIMPOL (primase and DNA directed polymerase)
- SLC39A5 (solute carrier family 39 member 5)
- LAMA1 (laminin subunit alpha 1)
- RSPO1 (R-spondin 1)
- AMIGO2 (adhesion molecule with Ig like domain 2)
- C1QTNF9B (C1q and TNF related 9B)
- SHISA6 (shisa family member 6)
- MYP5 (myopia 5 (high grade, autosomal dominant))
- BLID (BH3-like motif containing, cell death inducer)
- MIR328 (microRNA 328)
- PCOTH (prostate and testis expressed opposite C1QTNF9B and MIPEP)
- ZC3H11B (zinc finger CCCH-type containing 11B)
- MYP12 (myopia 12 (high grade, autosomal dominant))
- INS-IGF2 (INS-IGF2 readthrough)
- MYP16 (myopia 16)

UMLS: C0271183
